Organism: Homo sapiens
Source: DGIdb

Targets (7):
- ALDH1A1 (aldehyde dehydrogenase 1 family member A1): DTC
- CYP1A2 (cytochrome P450 family 1 subfamily A member 2): DTC
- CYP2C19 (cytochrome P450 family 2 subfamily C member 19): DTC
- CYP2C9 (cytochrome P450 family 2 subfamily C member 9): DTC
- CYP2D6 (cytochrome P450 family 2 subfamily D member 6 (gene/pseudogene)): DTC
- HPGD (15-hydroxyprostaglandin dehydrogenase): DTC
- HSD17B10 (hydroxysteroid 17-beta dehydrogenase 10): DTC

Compound: NSC-45382
